# P00048 PI3 kinase pathway

Organism: Rattus norvegicus
Source: miEAA, miRWalk Pathways mature

microRNAs (9):
- rno-miR-16-5p
- rno-miR-290
- rno-miR-133a-3p
- rno-miR-21-5p
- rno-miR-494-3p
- rno-miR-132-3p
- rno-miR-144-3p
- rno-miR-322-5p
- rno-miR-15a-5p
